# neutrophil extracellular trap formation

Organism: Bos taurus
Source: Gene Ontology annotations
Aspect: biological process
Evidence codes: IEA electronic annotation

The aggregation, arrangement and bonding together of a set of components to form a neutrophil extracellular trap, a network of extracellular fibers primarily composed of DNA from neutrophils, which bind and neutralizes pathogens.

Genes annotated directly (2):
- ELANE (elastase, neutrophil expressed): involved in, IEA
- PADI4 (peptidyl arginine deiminase 4): involved in, IEA

Identifier: GO:0140645
Parent terms: is a cellular component assembly
